Organism: Bos taurus
Source: Gene Ontology annotations
Aspect: biological process
Evidence codes: IEA electronic annotation

Genes annotated directly (2):
- MAP3K13 (mitogen-activated protein kinase kinase kinase 13): involved in, IEA
- WNT5A (Wnt family member 5A): involved in, IEA

GO term: positive regulation of neuron projection arborization
Any process that activates or increases the frequency, rate or extent of the process in which the anatomical structures of a neuron projection are generated and organized into branches.
Identifier: GO:0150012
Synonyms: positive regulation of neurite arborization; positive regulation of neurite branching; positive regulation of neuron projection branching
Parent terms: is a positive regulation of cell projection organization; is a positive regulation of developmental process; is a regulation of neuron projection arborization
Regulates: positively regulates neuron projection arborization
